aspartic endopeptidase activity, intramembrane cleaving
Macaca mulatta, Gene Ontology annotations

Catalysis of the hydrolysis of nonterminal peptide bonds in a polypeptide chain, occurring within a membrane.

Identifier: GO:0042500
Parent terms: is a aspartic-type endopeptidase activity
Aspect: molecular function
Evidence codes: IBA biological aspect of ancestor; IEA electronic annotation

Genes annotated directly (6):
- HM13 (histocompatibility minor 13): enables, IEA; IBA
- LOC106994601: enables, IBA; IEA
- NCSTN (nicastrin): contributes to, IEA
- PSEN1 (presenilin 1): enables, IEA; IBA
- PSEN2 (presenilin 2): enables, IBA; IEA
- SPPL2C (signal peptide peptidase like 2C): enables, IBA; IEA

Genes annotated directly: enables, IEA (4):
- SPPL2A (signal peptide peptidase like 2A)
- SPPL2B (signal peptide peptidase like 2B)
- SPPL3 (signal peptide peptidase like 3)
- TRPM7 (transient receptor potential cation channel subfamily M member 7)
